# Human adenovirus 61 E4 ORF1

Organism: Homo sapiens
Source: Enrichr library Virus-Host PPI P-HIPSTer 2020
Set type: human proteins that interact, or are predicted to interact, with a virus or viral protein
Resource: http://phipster.org/

Genes (49):
ADRB2, APP, ARRB2, ATP1B1, B2M, BAG3, BRCA1, CD8A, CSNK2A1, CTNNB1, DUT, ELAVL1, EP300, ERVK-9, ESR1, EZR, FN1, GRB2, HLA-DMA, HNRNPK, HSP90AA1, HSP90AB1, ITGA4, LILRB1, NPM1,
RAD23B, SFN, SIRT1, SQSTM1, SRC, SRPK2, STAT1, STAT3, SUMO1, SUMO2, TP53, TRIM28, TTN, UBC, UBD, VARS1, VCAM1, VCP, YWHAB, YWHAE, YWHAG, YWHAH, YWHAQ, YWHAZ
